achondroplasia
Xenopus laevis, Alliance of Genome Resources disease annotations

An osteochondrodysplasia that is characterized by short stature caused by rhizomelic shortening of the limbs, characteristic facies with frontal bossing and midface hypoplasia, exaggerated lumbar lordosis, limitation of elbow extension, genu varum, and trident hand and that has material basis in heterozygous mutation in the fibroblast growth factor receptor-3 gene (FGFR3) on chromosome 4p16.3. Achondroplasia results in dwarfism due to the abnormal ossification of cartilage in the long bone.

Identifier: DOID:4480
Synonyms: ACH; achondroplasias; achondroplastic physique; chondrodystrophia; osteosclerosis congenita; skeleton-skin-brain syndrome
Parent terms: is a osteochondrodysplasia; is a Dwarfism
Child terms with annotated genes: pseudoachondroplasia (2); achondrogenesis type IA (1); achondrogenesis type IB (4); achondrogenesis type II (2); SADDAN (2); thanatophoric dysplasia (4)
Evidence codes: IEA electronic annotation

Associated genes (2):
- fgfr3.S (fibroblast growth factor receptor 3 (achondroplasia, thanatophoric dwarfism) S homeolog): implicated via orthology, IEA based on FGFR3 (Hsa)
- fgfr3.L (fibroblast growth factor receptor 3 (achondroplasia, thanatophoric dwarfism) L homeolog): implicated via orthology, IEA based on FGFR3 (Hsa)

Further genes annotated to more specific terms (9):
- col2a1.L (collagen, type II, alpha 1 L homeolog)
- col2a1.S (collagen, type II, alpha 1 S homeolog)
- comp.L (cartilage oligomeric matrix protein L homeolog)
- comp.S (cartilage oligomeric matrix protein S homeolog)
- slc26a2.2.L (solute carrier family 26 (sulfate transporter), member 2, gene 2 L homeolog)
- slc26a2.2.S (solute carrier family 26 (sulfate transporter), member 2, gene 2 S homeolog)
- slc26a2.L (solute carrier family 26 member 2 L homeolog)
- slc26a2.S (solute carrier family 26 member 2 S homeolog)
- trip11.L (thyroid hormone receptor interactor 11 L homeolog)
